Organism: Mus musculus
Source: Enrichr library MGI Mammalian Phenotype Level 4 2024
Set type: genes associated with a phenotype
Resource: http://www.informatics.jax.org/

Genes (23):
Apoe, Gata3, Spi1, Ighm, Cd3e, Cyld, Vdr, Npy1r, B2m, Ptpn22, Nfkb2, Nfkbia, Hax1, Irf1, Rabl3, Gphr, Syk, Klf13, Abl1, Jak3, Vav1, Rpl22, Prkdc

Gene set: Abnormal T Cell Number MP:0006387
